Organism: Homo sapiens
Source: Enrichr library Reactome 2022
Set type: genes taking part in a curated pathway
Resource: https://reactome.org/download-data

Genes (11):
CYP2A13, CYP2A6, CYP2A7, CYP2B6, CYP2C19, CYP2C8, CYP2C9, CYP2E1, CYP2F1, CYP2S1, LOC107987479

Gene set: CYP2E1 Reactions R-HSA-211999
